glycerol-3-phosphate dehydrogenase (quinone) activity
Sus scrofa, Gene Ontology annotations

Catalysis of the reaction: sn-glycerol 3-phosphate + a quinone = glycerone phosphate + a quinol.

Identifier: GO:0004368
Parent terms: is a oxidoreductase activity, acting on the CH-OH group of donors, quinone or similar compound as acceptor
Aspect: molecular function
Evidence codes: IBA biological aspect of ancestor; IEA electronic annotation

Genes annotated directly (1):
- GPD2 (glycerol-3-phosphate dehydrogenase 2): enables, IEA; IBA
